Organism: Homo sapiens
Source: Harmonizome dataset HMDB Metabolites of Enzymes
Set type: metabolite
Association: protein-metabolite associations by manual literature curation
Measurement: association by literature curation

Genes (26):
MOGAT1 DGAT1 CEL CES1 DGAT2 MGLL LIPE PNLIP P4HB MOGAT3 PLB1 APOC2 PNPLA2 PNLIPRP3 MTTP PNLIPRP2 LPL LIPC PNLIPRP1 PLIN4 MOGAT2 PNPLA4 GPAT3 LIPF PNPLA3
LIPG

Gene set: TG(18:1(9Z)/18:1(9Z)/20:3(5Z,8Z,11Z))[iso3]
Link: http://www.hmdb.ca/metabolites/HMDB10462
